# receptor ligand activity

Organism: Bos taurus
Source: Gene Ontology annotations
Aspect: molecular function
Further genes annotated only to more specific terms: 373
Evidence codes: IBA biological aspect of ancestor; IEA electronic annotation; ISS sequence or structural similarity

The activity of a gene product that interacts with a receptor to effect a change in the activity of the receptor. Ligands may be produced by the same cell that expresses the receptor. Ligands may also be expressed at the plasma membrane of an adjacent cell (e.g. Notch ligands) or be secreted and diffuse extracellularly from their point of origin to the receiving cell (e.g. interleukins).

Genes annotated directly (4):
- ZP3 (zona pellucida glycoprotein 3): enables, ISS
- IAPP (islet amyloid polypeptide): enables, ISS
- LGI1 (leucine rich glioma inactivated 1): enables, ISS
- FGL1 (fibrinogen like 1): enables, IEA; ISS; IBA

Genes annotated directly: enables, IEA (62):
A0AAF6YH10, ANGPT1, APOA1, APOA2, APOB, APOE, AREG, BAG6, BTC, C3, CCL11, CCL26, CD274, CD72, CORT, DLL1, EDN1, EFNA1, EFNA5, EFNB2, EPGN, EREG, FN1, GAS6, GCG,
GIP, GPNMB, GPR15LG, GREM1, HBEGF, IGF1, IGFBP5, ITPRIPL1, LAMA1, LAMA5, LRPAP1, NECTIN4, NODAL, NRG3, NRG4, NXNL1, PECAM1, PENK, PGLYRP1, PLAU, PTH, PYY, RELN, SEMA3E, SEMA4D,
SEMA6D, SST, TAC3, TNFSF11, WNT1, WNT10A, WNT2, WNT4, WNT7B, WNT8A, WNT8B, WNT9A

Genes annotated directly: enables, IBA (27):
- EMILIN1 (elastin microfibril interfacer 1)
- C1QB (complement C1q B chain)
- G3X886
- LOC511240 (protein HP-25 homolog 1)
- TCAM1 (testicular cell adhesion molecule 1)
- LOC783508 (UL16-binding protein 27-like)
- LOC617565 (LINE-1 retrotransposable element ORF2 protein)
- LOC100336795 (UL16-binding protein 3)
- IGFBPL1 (insulin like growth factor binding protein like 1)
- C1QTNF7 (C1q and TNF related 7)
- ICAM1 (intercellular adhesion molecule 1)
- C1QA (complement C1q A chain)
- G3N2K2
- G3X7K3
- MGC137014 (protein HP-20 homolog)
- ULBP17 (UL16-binding protein 17)
- ULBP13 (UL16 binding protein 13)
- COL10A1 (collagen type X alpha 1 chain)
- TNFSF4 (TNF superfamily member 4)
- A0A3Q1MIH3
- MGC137211 (protein HP-25 homolog 2)
- A0A3Q1NAG4
- KAZALD1 (Kazal type serine peptidase inhibitor domain 1)
- INSL5 (insulin like 5)
- ULBP21 (UL16 binding protein 21)
- IZUMO1 (izumo sperm-oocyte fusion 1)
- MMRN1 (multimerin 1)

Genes annotated directly: enables, IBA; IEA (10):
- MMRN2 (multimerin 2)
- TAFA5 (TAFA chemokine like family member 5)
- PDCD1LG2 (programmed cell death 1 ligand 2)
- NTS (neurotensin)
- CD70 (CD70 molecule)
- IGFBP7 (insulin like growth factor binding protein 7)
- C1QTNF8 (C1q and TNF related 8)
- ICAM3 (intercellular adhesion molecule 3)
- NECTIN2 (nectin cell adhesion molecule 2)
- CD80 (CD80 molecule)

Identifier: GO:0048018
Synonyms: signaling receptor ligand activity
Parent terms: is a signaling receptor activator activity
Child terms with annotated genes: opioid peptide activity (4); cytokine activity (202); hormone activity (104); growth factor activity (107); morphogen activity (3); death receptor agonist activity (1); chemoattractant activity (41); chemorepellent activity (19); neuropeptide activity (29)
